# fatty acid catabolic process

Organism: Drosophila melanogaster
Source: Gene Ontology annotations
Aspect: biological process
Evidence codes: IBA biological aspect of ancestor; IMP mutant phenotype; ISS sequence or structural similarity

The chemical reactions and pathways resulting in the breakdown of a fatty acid, any of the aliphatic monocarboxylic acids that can be liberated by hydrolysis from naturally occurring fats and oils. Fatty acids are predominantly straight-chain acids of 4 to 24 carbon atoms, which may be saturated or unsaturated; branched fatty acids and hydroxy fatty acids also occur, and very long chain acids of over 30 carbons are found in waxes.

Genes annotated directly (2):
- ACOX1 (acyl-CoA oxidase 1): involved in, IMP PMID:32169171
- Lpin (Lipin): involved in, IBA

Genes annotated directly: involved in, ISS (5):
CG5112, CG5191, CG7900, CG7910, CG8839

Further genes annotated to more specific terms (46):
Abcd1, Abcd3, Acadvl, Acat1, Acox3, Acox57D-d, Acox57D-p, Amacr, Arc42, CG11601, CG17544, CG17597, CG3625, CG3699, CG3961, CG4586, CG4592, CG4594, CG4598, CG4860, CG5265, CG6149, CG8778, CG9547, CG9577,
CPT2, CRAT, CROT, Dci, Echs1, Egm, Etf-QO, Etfb, Hacl, Hydr1, Hydr2, Mcad, Mfe2, Mtpalpha, Mtpbeta, Pex10, Pex16, ScpX, wal, whd, yip2

Identifier: GO:0009062
Synonyms: fatty acid breakdown; fatty acid catabolism; fatty acid degradation
Parent terms: is a fatty acid metabolic process; is a lipid catabolic process; is a monocarboxylic acid catabolic process
Child terms with annotated genes: fatty acid alpha-oxidation (2); fatty acid beta-oxidation (37); short-chain fatty acid catabolic process (2); long-chain fatty acid catabolic process (4); very long-chain fatty acid catabolic process (10); medium-chain fatty acid catabolic process (4)
